Organism: Homo sapiens
Source: Harmonizome dataset HPO Gene-Disease Associations
Set type: phenotype
Association: gene-phenotype associations by mapping disease genes to disease phenotypes
Measurement: association by data aggregation

Genes (121):
ACTB, ALX3, AMER1, ARHGAP31, ASXL1, B3GALNT2, B3GLCT, B3GNT1, CC2D2A, CDH1, CHD7, CILK1, COL4A1, COLEC11, CPLANE1, CRPPA, DDX59, DHODH, DMPK, DYNC2H1, DYNC2I1, DYNC2I2, EFNB1, EPG5, ESCO2,
EVC, EVC2, FGD1, FGF20, FGFR1, FKRP, FKTN, FLII, FLNB, FNBP4, FOXC2, FRAS1, FREM2, GJA1, GLI2, GLI3, GPC3, GPC4, GRHL3, GRIP1, HOXD13, HYLS1, IFT80, IRF6, ITGA8,
JUP, KANSL1, KDM6A, KIF7, KMT2D, KRAS, LARGE1, LEMD3, LMX1B, MASP1, MED12, MEOX1, MID1, MKS1, MSX1, MSX2, NAA10, NBN, NECTIN1, NEK1, NIPBL, NSDHL, OFD1, PAX3, PDE6D,
PHF8, PHGDH, PIGV, POLR1C, POLR1D, POMGNT1, POMGNT2, POMK, POMT1, POMT2, PORCN, PROKR2, PSAT1, PTCH1, PTCH2, RAI1, RET, RIPK4, RPGRIP1L, RPL5, RPS19, RXYLT1, SEMA3E, SF3B4, SHH,
SIX3, SMAD4, SMOC1, SNX3, SPECC1L, SUFU, SUMO1, TCOF1, TCTN2, TCTN3, TFAP2A, TGIF1, TMCO1, TMEM216, TP63, TRAPPC9, VAX1, WDR35, WNT3, YAP1, ZSWIM6

Gene set: cleft upper lip
Link: http://compbio.charite.de/hpoweb/showterm?id=HP:0000204
